# nuclear origin of replication recognition complex

Organism: Xenopus laevis
Source: Gene Ontology annotations
Aspect: cellular component
Evidence codes: IEA electronic annotation; ISS sequence or structural similarity

A multisubunit complex that is located at the replication origins of a chromosome in the nucleus.

Genes annotated directly (5):
- lrwd1.L (leucine-rich repeats and WD repeat domain containing 1 L homeolog): part of, ISS
- orc2.S (origin recognition complex subunit 2 S homeolog): part of, IEA
- orc3.S (origin recognition complex subunit 3 S homeolog): part of, IEA
- orc4.L (origin recognition complex subunit 4 L homeolog): part of, ISS
- orc6.L (origin recognition complex subunit 6 L homeolog): part of, IEA

Identifier: GO:0005664
Synonyms: eukaryotic ORC; nuclear ORC
Parent terms: is a origin recognition complex; is a nuclear protein-containing complex; part of nuclear chromosome
